Gene list: Other disorders of prostate
Species: Homo sapiens
Database: Enrichr library PheWeb 2019
Set type: genes mapped to variants associated with a trait
Resource: http://pheweb.sph.umich.edu/

Genes (18):
ACOXL, AKT1, ANO3, BABAM2, CCDC88A, COL23A1, CYFIP1, DGKB, FAM167A-AS1, FHIT, HNRNPAB, LDOC1, LRRIQ3, MRPL39, NR3C2, PLXNA2, PTPRD, SULF1
